histamine binding
Rattus norvegicus, Gene Ontology annotations

Binding to histamine, a physiologically active amine, found in plant and animal tissue and released from mast cells as part of an allergic reaction in humans.

Identifier: GO:0051381
Parent terms: is a cation binding; is a heterocyclic compound binding
Aspect: molecular function
Evidence codes: IDA direct assay; IMP mutant phenotype

Genes annotated directly (2):
- Gabrb3 (gamma-aminobutyric acid type A receptor subunit beta 3): enables, IDA PMID:22531219; IDA PMID:27140694
- Hrh1 (histamine receptor H 1): enables, IMP PMID:7678492
